squalene synthase [NAD(P)H] activity
Mus musculus, Gene Ontology annotations

Catalysis of the reaction: 2 (2E,6E)-farnesyl diphosphate + H+ + NAD(P)H = 2 diphosphate + NAD(P)+ + squalene.

Identifier: GO:0051996
Synonyms: presqualene synthase activity; presqualene-diphosphate synthase activity; squalene synthase activity
Parent terms: is a prenyltransferase activity
Aspect: molecular function
Evidence codes: IBA biological aspect of ancestor; IEA electronic annotation; IMP mutant phenotype; ISO sequence orthology; ISS sequence or structural similarity

Genes annotated directly (1):
- Fdft1 (farnesyl diphosphate farnesyl transferase 1): enables, IMP (part of zymosterol biosynthetic process) PMID:10521476; IMP (part of cholesterol biosynthetic process) PMID:10521476; IEA; ISS; 2 more
